Gene list: Periapical Granuloma
Species: Homo sapiens
Database: Enrichr library DisGeNET
Set type: genes associated with a disease
Resource: https://www.disgenet.org

Genes (20):
- CCR5 (C-C motif chemokine receptor 5)
- CXCL11 (C-X-C motif chemokine ligand 11)
- DSPP (dentin sialophosphoprotein)
- EP300 (EP300 lysine acetyltransferase)
- FOXP3 (forkhead box P3)
- HSPB1 (heat shock protein family B (small) member 1)
- HSPB2 (heat shock protein family B (small) member 2)
- HSPB3 (heat shock protein family B (small) member 3)
- IFNG (interferon gamma)
- IL1B (interleukin 1 beta)
- IL2RG (interleukin 2 receptor subunit gamma)
- ITGA4 (integrin subunit alpha 4)
- ITGA5 (integrin subunit alpha 5)
- MDK (midkine)
- MMP8 (matrix metallopeptidase 8)
- NOS2 (nitric oxide synthase 2)
- SMOC2 (SPARC related modular calcium binding 2)
- TNF (tumor necrosis factor)
- TNFRSF11B (TNF receptor superfamily member 11b)
- TNFSF11 (TNF superfamily member 11)
